Organism: Homo sapiens
Source: Harmonizome dataset PFOCR Pathway Figure Associations 2024
Set type: pathway
Association: protein-pathway associations extracted from figures in published literature
Measurement: association by literature curation

Genes (7):
- APC (APC regulator of Wnt signaling pathway)
- CTNNB1 (catenin beta 1)
- HIPK1 (homeodomain interacting protein kinase 1)
- PORCN (porcupine O-acyltransferase)
- SOX2 (SRY-box transcription factor 2)
- SOX9 (SRY-box transcription factor 9)
- SPIN1 (spindlin 1)

Set: PMC10647353__F2
Unraveling the Potential of miRNAs from CSCs as an Emerging Clinical Tool for Breast Cancer Diagnosis and Prognosis (Pathway Figure Optical Character Recognition, )
Study: PMC10647353
Link: https://pfocr.wikipathways.org/figures/PMC10647353__F2.html
